Gene list: dsb
Species: Homo sapiens
Database: Harmonizome dataset GeneRIF Biological Term Annotations
Set type: biological term
Association: gene-biological term associations from literature-supported statements describing functions of genes
Measurement: association by literature curation

Genes (86):
ATP23, TERF2, PARP1, PRKDC, ENAH, EVL, PRPF19, WRAP53, RNF169, MSH4, MIR335, NONO, MDC1, BRCA2, DCLRE1C, NUCLEOLIN, AICDA, SFPQ, BABAM1, TREX2, MAP3K3, VASP, EXO1, NBN, UIMC1,
PPP2R1A, MRE11, RAD54B, NIPBL, RIF1, UNG, H2AX, RNF168, FOXM1, NAMPT, XRCC5, RBMX, TP53, SP1, MIR23A, RECQL4, RNF8, KAT5, ERCC1, NPM1, BAP1, SUB1, BIRC5, CBX3, SETMAR,
RNF4, TP53BP1, PPP4C, APOBEC3G, BCL2, IL17A, RBBP8, RECQL5, FANCG, HNRNPA2B1, ABL1, SIRT6, ATR, RB1, XRCC1, WRN, RAD51, BCLAF1, ESCO2, CDKN1A, RSF1, ATM, BBC3, RAD51C, E2F7,
S100A11, SMARCA5, RAD18, XRCC6, BLM, RAD52, XRCC4, KLF4, BRCA1, USP5, MSH3
